Relations of Homo sapiens SLC39A8 in MSigDB transcription factor motif sets, through Pathway Commons

SLC39A8 has its expression controlled by FOXA1; FOXD3; FOXF2; FOXI1; FOXJ1; FOXJ2; FOXQ1; GATA1; LEF1; SOX9.